Organism: Homo sapiens
Source: Harmonizome dataset Klijn et al., Nat. Biotechnol., 2015 Cell Line Gene Expression Profiles
Set type: cell line
Association: gene-cell line associations by differential expression of gene across cell lines
Measurement: gene expression by RNA-seq

High expression (656):
ZFP30, ZNF283, ZNF670, ZNF404, ZNF571, ATIC, LOC728752, ZNF670-ZNF695, HBEGF, UBOX5, ZNF695, CD99P1, MED27, ZNF383, PPP1R26, ZNF420, LINC01560, ZNF607, RSPH3, EIF2AK4, EZR, AKAP12, NUP43, SPIN4, ZNF699,
ZNF664-FAM101A, PFDN1, ZNF850, TRIM59, KIF18A, NEDD4L, MAOA, SKA3, EIF2S2, SMURF2, CCT4, GLE1, AHCTF1, ZFR, ILKAP, ERCC6L, ZNF514, ZNF566, TAF1A, NDC1, BCYRN1, KIF14, PIGA, FBXO28, FLNB-AS1,
LRRC42, GPKOW, MYEOV, BACH1, POLM, NUAK2, C1GALT1C1, RBM44, APEX2, FOSL1, PRPS2, AZIN1, RIPK2, ACAT2, UBOX5-AS1, ASAP2, SNX14, PSMA1, PTPN12, ANGPT2, DSE, FLNB, SEC23B, NDRG3, CFLAR-AS1,
TGFA, FBXO48, ITGB1BP1, DCTN1-AS1, LOC100128130, ZNF449, LOC100131262, SPC25, ZNF614, DHX35, FARSB, ORC2, CPED1, CENPI, RIN2, TRIP10, SLC22A1, TMEM41B, MCUR1, DTD1, GPR107, NANP, TTK, PSMD1, CYP3A7,
PSMD14, SAP130, PRPF6, ZNF669, FLVCR1, KATNA1, ORC4, C1QTNF6, TCP1, NUDT13, CKAP2L, SLC46A3, SLC27A4, COPB1, ZNF461, PRIM2, PRICKLE3, PPP2R2A, MARCHF7, ZNF140, BZW1, ITCH, PXN, TARS1, ZNF165,
APLF, MOB4, SNORD17, MAP4K2, SCOC, NIF3L1, SBNO1, UBA1, ZFP14, UBAC1, ZNF573, ADAM17, MBOAT2, SNORD89, TCF20, HMGCS1, ASB6, ARMC2, MITD1, XPO1, CAB39, LOC100272217, TP53, F3, ZNF10,
TOR1AIP1, NUP214, TTC27, ODF2, PTGES2, BOLA2, VCF2, PPP4R1L, MCM8, TRMT6, ZNF585A, TRAF2, SH2D2A, AKT3, SMPD2, KCNN4, MOSPD2, OLA1, MMGT1, DOCK9, CPNE1, CEP57L1, PTPRF, ZDHHC2, DNAPTP3,
CSNK2A1, BORA, MRPS26, RAB41, PAPOLG, FIRRM, ACTR5, ORC3, RARS2, BROX, NOL10, PLAT, LIPT1, TBC1D22B, LINC02901, RIOK1, RTEL1-TNFRSF6B, TAF5L, MMADHC, NANOS1, CSTF2, CGAS, EMP1, LOC100506207, C9orf78,
POLR3F, ACKR2, CD274, PDE6D, PFDN4, BDNF, XRN2, SLC39A10, MIR4750, IARS2, MRPL37, TNFRSF6B, ZNF578, TSG101, ANKHD1, LYG1, THAP4, TPX2, METTL5, SGO2, SDE2, C6orf136, TOR1B, ANKHD1-EIF4EBP3, CFLAR,
DDX31, PACSIN3, CDC73, ZNF260, ZNF268, LIN7C, GLO1, FAM199X, TRAM2-AS1, SNRNP48, FLJ23867, PABIR2, ZNF529, TMED2, PPP1R13L, ZNF571-AS1, VPS37A, PPM1J, DHCR7, FTSJ1, CLIC1, TIPRL, ANLN, IER3, PGBD3,
CRNKL1, ZNF45, KLC2, IKBKE, AURKA, ADAM8, INAVA, VBP1, NEK2, RTL8A, RPS3A, PDCD2, B3GLCT, UBE2W, CUL3, TNFRSF10A, PEAR1, LAMC2, YWHAB, CIMIP2A, MED30, PATL1, TRMT11, AAMP, UBE2T,
DHRS2, C18orf54, PLSCR3, MROH6, FLII, LOC100506276, TERF1, DYNC1I2, HERPUD2, LTV1, YY2, CTNNBL1, KLC3, TAB3, TNFAIP3, PXN-AS1, TOLLIP-DT, HSD17B7, ARRDC3-AS1, ERMARD, ELOC, SCYL1, ETNK2, SET, SNRPG,
HAT1, UPK2, COPS7B, TMEM87B, FLJ32255, ZNF83, FUT8-AS1, HTATSF1, SIX4, LOC100129518, RPP21, PCGF1, TRIM39-RPP21, PSTPIP2, H19, CUL4B, ZNRD2, PBDC1, NSDHL, ZNF114, RELA, RBFOX3, GTF2H3, CXorf38, LIF,
ERCC6, TRMT1L, ULBP2, GAS6, DDX18, AOX2P, NSFL1C, PNPLA6, MICB, CD83, ZNF84, UBE2C, ZNF177, IFNGR1, ATP2C2, PPIL3, TMEM256-PLSCR3, POMP, DENR, EBP, EPHA2, C2orf69, MTFR2, SPRTN, LGALSL,
ELK1, STAG3L4, CHRNB1, PSMF1, XRCC5, DIAPH3, CTTN, BDNF-AS, STK3, PIGU, ENKUR, RBMS2, AFAP1, MT-TE, FBXO3, FAM20B, SPOUT1, TLE1, CMIP, LAS1L, NELFE, LOC728975, BTBD10, FPGS, E2F7,
C1orf74, RNF214, TRIM68, USP34, GGACT, NOTCH2NLA, EXOSC2, TRMT2B, ZNF451, CLCN4, ZNF391, RFC5, FER, IWS1, ANKLE2, ZNF605, PHLDB2, XAB2, ZNF567, CDK9, ZNF221, CMTR2, TMSB4X, ZNF318, ZC3H12C,
HMGA1, LOC100131347, CWC22, PRECSIT, GPR180, TMEM185B, TIPE1, UBQLN2, PRELID3B, BUB1, LANCL1, NUP133, PCDHB13, RNFT2, CDS2, HYLS1, ACP7, EXOC2, DNAH14, UTP25, CYP51A1, BIRC5, ESD, ZNF143, STAM2,
C7orf25, COQ5, REEP3, CCDC15, JAG1, ATG12, MSL3, SERTAD2, IKBKE-AS1, NCKAP1, PTAFR, MAP3K4, DYNLRB1, GCFC2, RWDD1, HDAC6, SLC17A5, LSM2, FCRLB, IGFBP3, CSE1L, UNC50, TIGD1, USP2-AS1, NEIL3,
YOD1, TMEM126A, NTMT1, BLZF1, LDLR, ANXA3, PDZD11, NFKB2, LOC100132240, NCAPD3, SMIM26, GTF2H5, SLMAP, LINC01547, LGALS8-AS1, TCEANC2, HDGF, ERCC3, TSPYL1, ENOX2, MRPS10, SYS1-DBNDD2, LCP1, MTHFD1L, ADRM1,
RASA1, STAP2, SLC66A3, SMARCAL1, RABIF, KPNA3, NUP98, RMDN1, IFT52, SUPT20H, PQBP1, TRIP13, SUDS3, SGK1, PARD6A, ZC3H12A, TBC1D25, MTMR6, SNAPC1, SUV39H1, EXOC6B, PFKFB2, ZDHHC20, FAR1, GNA15,
FBXO2, INTS4, ITGA6, PLEKHA1, CLIP1, KDSR, ZNF559-ZNF177, PAN3, PRMT3, BCL7C, RNF215, GTF3C4, TPRKB, SFT2D1, HJURP, FBXO36, RPL7L1, GINM1, PPFIA1, N4BP2L2, MAP2K1, MAGT1, SIGIRR, UBA6, CEP55,
CSNK2B, PSMB1, PPIA, MIR1178, PLK2, SNX10, CLGN, USP27X, CCDC71L, ACSS2, ELOVL6, MIR4435-2HG, NUF2, ZNF562, SOX7, LOC100506753, INSIG2, SNORD6, POLA1, PDCL3, ARL13A, LATS1, NELFB, CATSPER2P1, FGD6,
MCM9, EEF1AKMT1, OSCAR, CPNE3, BBLN, ESF1, HAUS1, LOC283887, PORCN, RAP2C, BCAR3, TAF1, RPRD1B, DDX3X, LGALS8, REPS2, SNX6, DBNDD2, IQGAP3, EIF2D, RTKN, CCND1, SCARNA22, CPSF3, TIMM17B,
NXT1, ZNF875, AFTPH, S100A2, CATSPERZ, OSER1, NDUFAF5, ALMS1, ANTXR2, SOX13, ZNF836, DPF2, PSMD13, CENPA, FANCB, CCDC22, MTRFR, BCLAF3, ZMYND8, ZNF284, NFKB1, RANBP9, ECI2, SACK1D, RBIS,
PGAP2, CAPN1, ZNF234, ATP5F1EP2, MT1X, ABHD16B, CNOT7, NACA4P, SNORA71A, RPL18, SRPK1, BTBD8, PMEPA1, SERPINB9, ZNF337, STPG4, EHMT1, PLCB3, CDK16, OBSCN, HDHD2, ZMYND19, PNO1, CA5B, RRM2,
PDE12, KLHL12, FHIP2A, SCML1, SMIM8, SWT1, RNF34, PPIL6, GINS1, BAD, TDRKH, FOXO1, GRIK1, TFE3, CATSPERH, DHX16, ALG13, HTRA2, CAPN12, PEX2, PGM2, INE2, ADGRG6, ARHGEF18, DPM1,
EI24, ATP6AP2, PDLIM5, NUP58, SMYD5, ZNF354A

Low expression (635):
WASHC5, CLTCL1, CCDC167, ACYP2, AGBL3, LOC100288152, UBE4B, TM9SF1, IVD, TCAP, DUS2, ZNF518A, ZMYM4, MYO15A, CCDC91, IMPACT, BRD7, LOC90784, MTX3, SLC9A3-OT1, PCNX1, GLIDR, SLC25A46, MLH1, NSF,
VESTAR, RFX7, PFN4, PRKACB, CBX4, ARID2, GPD1, GSTM4, SHF, CEP41, MAPT, ARMH1, EPM2AIP1, TMCO1, COQ9, BBS10, EP300, BOLA1, PTDSS1, TMEM35B, LOC100130219, FAM53C, PPP1R2B, ENDOV, PBLD,
SLC1A4, ZACN, MSI2, SPAG16, SLC35E2B, DNASE1L2, PROZ, IFT70A, LINC00957, RSPH9, GPC2, DNM3, TCEA3, FGFR1OP2, MTERF2, ZNF274, CCDC137, TMPRSS6, ZNF837, ARL4D, GGCX, POLR2C, VPS35L, PGAM2, DPH5,
SNORA66, CEP290, OGFRL1, PAK1, FREY1, GPR176, PYGL, GALNS, MPP2, NOL8, ZNF615, FERMT2, CRTC1, PTCD2, NREP, SEPTIN4, EHHADH-AS1, CFAP410, LINC00933, FAM13B, WNT5B, PDE6G, DMPK, GAA, SNHG6,
EIF2B5, LILRB3, CCDC106, YTHDF3, NAB2, HVCN1, THBS4, CEND1, COQ8B, FAH, DTX3, RNFT1, DOK3, OSCP1, CFAP20DC, RASA4, RRS1, EFCAB13, ARFGEF1, SNX4, LOC399815, TIGD6, SYMPK, CACNB4, CYB5D2,
FAXDC2, PPM1M, SPATC1L, HTR2B, NCDN, ZNF22, MIR616, GALK1, GNPDA2, SSPOP, SHMT2, SSH2, STARD3NL, BEX3, SLC9A3, VCPIP1, PTPRG-AS1, TEX22, KCTD15, NF2, ZNF223, ELOF1, LINC02878, COMMD4, MGRN1,
CYB561D2, TBXAS1, SMIM3, SRPK3, GDF11, UPK3BL1, ARSG, MIP, POLR2J2, ABCD4, DNAJC22, SULT1A2, PRR22, SRPRB, DDC, THAP7, WDR73, PARP6, ATP6V1A, IFT74, KCNMB3, MIR641, KLHL41, KLHL3, HDGFL3,
MPPE1, MYL5, MRNIP, CNTRL, CSPP1, SLC49A3, ZNF329, AP5M1, H3-3B, JPH4, BDH2, GLYR1, TENT5A, AKAP6, RHBDL3, SLC35E2A, RASSF2, CYBC1, CPT1C, CMA1, RPTOR, SLC2A11, THRA, LOC646021, LOC100130172,
MLF1, ARMC1, VPS18, MAP2K6, SCAF4, SPPL2B, OXLD1, CZIB, FKRP, SYNGR1, BAG2, COXFA4L2, NNT-AS1, UBTF, ELAPOR1, IFT46, RXYLT1, NIPA2, CPEB4, HERC2, CMTM3, SYNE3, SCN1B, NDUFB2, RMDN3,
CBS, PLIN4, RASA4B, TMED1, POLR2J3, DLGAP3, ARID5B, LOC100506679, BNIP3, CHCHD3, CUX1, COPS5, ACSF3, EVL, GSTA4, GRK3, RUNDC3B, BAIAP2L2, HMGXB3, ZSWIM6, CES2, UQCC1, CLN3, QKI, PPP1R9B,
LOC646471, ADPRS, GNG3, PLCH1, GNE, NEK9, MPV17, HCG11, MRPS11, LMAN2, PTPN13, KMT2D, EHHADH, LOC645405, GSN, ID2, SCD5, HEXD, WDR24, NAT14, RECK, CCDC136, UBE2O, SYNGAP1, VPS9D1,
MAN1C1, TRAPPC6A, ACAP3, DCAF5, NAGLU, ECH1, NEIL1, AMIGO3, HGD, REPIN1, CEL, NUDT16L1, SLC51A, SEC31A, GNAL, CLK3, KCNH3, TMCC1-DT, ARMC8, ITGB7, NXPH4, LDHD, AKAP5, MLH3, UFSP1,
PECR, TMEM131L, APBB1, NDUFB2-AS1, PGAP3, GTF2A2, KIAA0319L, ITFG1, MIR1281, AVEN, TBC1D10C, ATP8B2, LINC00847, GUCD1, SSBP3, UNK, KCNH4, ZNF425, NNT, BATF3, RAD52, MCMDC2, SLC26A10P, LOC646903, ABCG5,
FYTTD1, GJA9, CACNA1C, PLEKHO1, KDM4B, ABHD4, CD4, PDE4D, MFSD1, ZNF619, YBEY, RAB15, RNY5, CBX8, FADS2, PLEKHA4, GPATCH1, PCYOX1L, SUPT6H, SEC61A1, PDS5B, NPAS1, RNF40, OGFOD3, SCO2,
CCDC14, TGOLN2, ARHGEF10, LRIF1, PARL, ZNF467, RHBDL1, MTFR1L, GATM, STUB1, PDE7A, BBS5, TBKBP1, SNHG16, KTI12, CCDC97, ORAI2, COMT, GRB2, MED24, GTF2IRD1, TOP3B, FLYWCH1, ATOH8, ARHGEF25,
AXIN2, TSPOAP1-AS1, LZTS2, MSRB1, ACMSD, DNMT3A, ZNF561-AS1, CYREN, ATP2B4, KMT2B, NDUFS7, KRCC1, LMF1, SNORD1C, GPAT4, PRKRIP1, GAMT, MYEF2, C1orf216, TRIM41, PHETA2, CARNS1, ZDHHC11, PLOD3, COL2A1,
PCYT1A, RAB31, ALAD, TP53I11, DCAF7, ERC1, ADAM1A, PTPRCAP, LINC01126, EIF4EBP2, TTLL1, CD37, PLEKHA8P1, ROM1, TCTN1, RERE, CES3, HSPA6, LOC100131691, ZNF629, PGLS, MED29, ABCB6, LDB1, HADHA,
NECAB3, DNAJC9-AS1, GATD3, CSNK1G1, LTN1, PAQR6, RPS15AP10, POLR3H, PPP4R3B, MT-TY, MT-TC, DOCK11, NYNRIN, MYL9, CLDN15, ADSS1, LOC284600, MSL3B, CIBAR1, ALKBH4, CXXC5, PKD2L2, ST20-AS1, ASCC2, COMMD10,
INPPL1, CSRNP2, AACS, UNC5CL, FKBP11, GRIN3A, CCDC159, ZNF358, CEP95, NAA60, SLC16A6, MAP3K11, TBCEL, FIZ1, BSCL2, GGA2, MAP3K12, ENTPD7, PLAGL1, VTN, MT-TL1, TIMM29, KMT2C, USP38, PHF21A,
RBM15, ENO1-AS1, CCER2, LRRC46, LOC653160, MRPS25, MON2, LOC100630923, RGS20, GLI4, NPB, TRMT44, SPATA1, MIR3064, TMEM222, BAHD1, ZKSCAN5, C14orf93, CASTOR3P, MED9, SLC38A7, ORMDL3, STOML1, ST20, ALKBH5,
NME1, MAT2A, MECR, CTRL, C1QTNF3-AMACR, PREB, CCNT2-AS1, CENPBD1P, C2orf92, TOGARAM2, RND2, TIMM22, EGLN2, FOXRED2, NIPAL3, VLDLR, RYR1, SLC44A4, ATPAF2, TTN-AS1, STRADA, SKIC3, RAB4B-EGLN2, EXOC4, MLYCD,
SYNRG, ASB16, RARA, GGH, PPP1R36, DERA, JMJD8, CLN6, MPI, FBXO31, TREX2, ID2-AS1, ZNF385A, SLC33A1, RRP12, ABHD17B, FKBP5, FAM222A, SULT1A1, DDX5, CPT2, GPR135, NDUFA5, ZNF574, BORCS8,
SCNN1D, AKAP13, SNTB1, FASTK, LRRC24, SYNPO, SLC36A4, RABEP2, STAT4, TRIM72, LOC100128105, NMRK1, PTGR1, GPATCH11, DNAH1, PSD, MGAT1, DLST, ST7, TMEM44, ZNHIT1, ASIC3, RNF43, ZEB1, DNAH7,
FAM234A, LONP1, BCORL1, DGCR6L, TTC1, DGKA, SNORA55, SCAND2P, GSTM3, ATP6V0B, D2HGDH, MSL1, ZNF324, ERCC4, RHOU, GPER1, MBD4, FAM53B, OPA1, MXD3, RCN3, FGF2, ID3, LGALS9, DMAP1,
LRPAP1, XPNPEP3, LOC100506870, PLXND1, ZNF446, TECPR1, LINC00926, NUDT6, RIOK2, GALR2, SNORD45B, JAGN1, SNF8, TRIM52, RUNDC1, UQCC3, FUT2BP, GNG7, MEPCE, SLC4A2, LOC100652999, C12orf57, NUDT9, ANGPTL4, ZNF428,
LOC100289097, MBLAC1, IMPA2, TSPAN3, DMWD, LOC100130705, VWCE, CDH26, PLIN2, SDF2

Gene set: NUGC-3
Human gastric adenocarcinoma cell line established from a 72-year-old male. (BRENDA Tissue and Enzyme Source Ontology, BTO_0002597)
